Organism: Homo sapiens
Source: Enrichr library BioPlanet 2019
Set type: genes taking part in a curated pathway
Resource: https://tripod.nih.gov/bioplanet/

Genes (44):
BCL2, BIRC2, BIRC3, CALCA, CCND1, CD44, CDKN2A, CHGA, CTNNB1, CTNNBIP1, CXCL8, FOS, FOSL1, GAST, HBEGF, HDAC7, HDC, HES1, HGF, IER3, ITGAV, ITGB1, JAG1, JUN, KLF4,
KRT6A, LAMTOR3, MMP7, MMP9, MYLK, NFKB1, PTGS2, REG1A, S100A6, SERPINB2, SERPINE1, SLC4A2, SREBF1, SREBF2, TFF1, TFF2, TNC, VEGFA, VTN

Gene list: Gastrin pathway
